Organism: Danio rerio
Source: FishEnrichr library Phenotype GeneRIF Predicted zscore
Set type: genes predicted for the term from their co-expression with genes already linked to it

Genes (93):
egfra foxj1a cnn2 mpeg1.1 wt1a dmrt1 ifitm1 mmp9 snx5 creb3l2 ctsk ccbe1 il6st ccl25b lama5 ift56 aspm slc2a10 stat6 msna mmp14a nusap1 angptl2b fosl2 stat3
havcr1 ptges crispld2 mmp2 spry4 cftr gna12a fn1b dock5 plxnb2a.1 loxl3b cxcl18b tcf21 lyn ehd1b myh11a mmp15a aldh1a2 add3a daw1 casp2 ccn2a notch2 timp2a mmp14b
dusp6 tnfrsf1a cep72 pgr mafba ahi1 egr1 gsdf grna cebpa piwil1 angptl1a wt1b prdm5 cdkl1 ifi30a drc4 sycp1 irf7 dpt piezo1 dnaaf4 socs3a atp7a mvp
ahr2 dysf cetn4 sdc4 ccdc80 acvrl1 pdgfrb tgfb1b itgav esr2a fn1a ltbp3 krt8 tbx18 jdp2b vclb rgs2 kif17

Gene set: artery morphogenesis
